abnormal gallbladder morphology
Homo sapiens, Harmonizome dataset HPO Gene-Disease Associations

A structural anomaly of the gallbladder. (Human Phenotype Ontology, HP_0012437)

Link: http://compbio.charite.de/hpoweb/showterm?id=HP:0012437
Set type: phenotype
Association: gene-phenotype associations by mapping disease genes to disease phenotypes
Measurement: association by data aggregation

Genes (26):
ABCB11, ABCB4, ABCG8, AIRE, ALAS2, ALDOA, ANK1, B3GLCT, BLVRA, BPGM, CYP27A1, DMPK, FECH, GPI, HBB, HK1, PEX19, PFKM, PIEZO1, PKLR, RFX6, SC5D, SEC23B, TBX1, TPI1,
UROS
